Organism: Gallus gallus
Source: Gene Ontology annotations
Aspect: cellular component
Evidence codes: IBA biological aspect of ancestor; IDA direct assay; IEA electronic annotation; ISS sequence or structural similarity

Genes annotated directly (4):
- SDHA: part of, IDA PMID:16371358; IBA; IEA; ISS
- SDHB: part of, IEA; ISS
- SDHC: part of, IBA; IEA
- SDHD: part of, ISS; IBA; IEA

GO term: respiratory chain complex II (succinate dehydrogenase)
A part of the respiratory chain, containing the four polypeptide subunits of succinate dehydrogenase, flavin-adenine dinucleotide and iron-sulfur. Catalyzes the oxidation of succinate by ubiquinone. Connects the TCA cycle with the respiratory chain.
Identifier: GO:0045273
Parent terms: is a membrane protein complex; is a respiratory chain complex; is a oxidoreductase complex
